ACVR2A (activin A receptor type 2A)
Homo sapiens, PTMsigDB

Category: kinase substrate sites from in vitro kinase-to-phosphosite screens

Substrates and sites (39):
- TIMM44 (translocase of inner mitochondrial membrane 44): S193
- USP14 (ubiquitin specific peptidase 14): S457
- LIG1 (DNA ligase 1): T151; T152
- PHKG1 (phosphorylase kinase catalytic subunit gamma 1): S58
- PGM3 (phosphoglucomutase 3): T62
- HDAC2 (histone deacetylase 2): S392
- STMN1 (stathmin 1): S38
- HERC2 (HECT and RLD domain containing E3 ubiquitin protein ligase 2): S1942
- USO1 (USO1 vesicle transport factor): S952
- LDHB (lactate dehydrogenase B): S320
- PGM1 (phosphoglucomutase 1): S477
- NACA (nascent polypeptide associated complex subunit alpha): S132
- CLTA (clathrin light chain A): S123
- SET (SET nuclear proto-oncogene): S38
- RPS27 (ribosomal protein S27): S11
- PARK7 (Parkinsonism associated deglycase): S57
- CRK (CRK proto-oncogene, adaptor protein): S40
- PGM2L1 (phosphoglucomutase 2 like 1): S175
- SRSF2 (serine and arginine rich splicing factor 2): S26; T25
- MFAP1 (microfibril associated protein 1): T267
- VIM (vimentin): S459; S299
- EIF5B (eukaryotic translation initiation factor 5B): S183
- FASN (fatty acid synthase): S2198
- BTF3 (basic transcription factor 3): S201
- LARP1 (La ribonucleoprotein 1, translational regulator): S554
- PDCD4 (programmed cell death 4): T93
- MAP4 (microtubule associated protein 4): S643; S1151
- EML4 (EMAP like 4): S903; T897; T899
- TRMT112 (tRNA methyltransferase activator subunit 11-2): T118
- DYNLL1 (dynein light chain LC8-type 1): S14
- CSE1L (chromosome segregation 1 like): S366
- PUS1 (pseudouridine synthase 1): T398
- ENO1 (enolase 1): T100
- FLNA (filamin A): S1459
- P4HB (prolyl 4-hydroxylase subunit beta): S88
- TRIM28 (tripartite motif containing 28): S26
- ABCF1 (ATP binding cassette subfamily F member 1): S595
- EPRS1 (glutamyl-prolyl-tRNA synthetase 1): S885
- MAPK1IP1L (mitogen-activated protein kinase 1 interacting protein 1 like): S6
